Organism: Mus musculus (genes given as human orthologs)
Source: Harmonizome dataset MPO Gene-Phenotype Associations
Set type: phenotype
Association: gene-phenotype associations from phenotyping studies of knockout mice
Measurement: association by various assays depending on phenotype

Genes (46):
- AGTPBP1 (ATP/GTP binding carboxypeptidase 1)
- AR (androgen receptor)
- BMP8B (bone morphogenetic protein 8b)
- CCDC169-SOHLH2 (CCDC169-SOHLH2 readthrough)
- CCNE2 (cyclin E2)
- CDK2 (cyclin dependent kinase 2)
- CDKN2A (cyclin dependent kinase inhibitor 2A)
- CDKN2D (cyclin dependent kinase inhibitor 2D)
- CKS2 (CDC28 protein kinase regulatory subunit 2)
- DDX4 (DEAD-box helicase 4)
- DHCR24 (24-dehydrocholesterol reductase)
- E2F1 (E2F transcription factor 1)
- FANCC (FA complementation group C)
- GTF2I (general transcription factor IIi)
- HELQ (helicase, POLQ like)
- HIP1 (huntingtin interacting protein 1)
- HPRT1 (hypoxanthine phosphoribosyltransferase 1)
- IP6K1 (inositol hexakisphosphate kinase 1)
- KIF18A (kinesin family member 18A)
- KL (klotho)
- LOC101929327
- LRAT (lecithin retinol acyltransferase)
- MCM8 (minichromosome maintenance 8 homologous recombination repair factor)
- MCPH1 (microcephalin 1)
- PAX8 (paired box 8)
- PCYT1B (phosphate cytidylyltransferase 1B, choline)
- PEX7 (peroxisomal biogenesis factor 7)
- PHF13 (PHD finger protein 13)
- PIWIL2 (piwi like RNA-mediated gene silencing 2)
- POLG (DNA polymerase gamma, catalytic subunit)
- PRDX4 (peroxiredoxin 4)
- PROKR2 (prokineticin receptor 2)
- PTDSS2 (phosphatidylserine synthase 2)
- RNF168 (ring finger protein 168)
- SLC26A4 (solute carrier family 26 member 4)
- TDRKH (tudor and KH domain containing)
- TERC (telomerase RNA component)
- TERT (telomerase reverse transcriptase)
- TINF2 (TERF1 interacting nuclear factor 2)
- UBB (ubiquitin B)
- UBR2 (ubiquitin protein ligase E3 component n-recognin 2)
- WDR48 (WD repeat domain 48)
- WWOX (WW domain containing oxidoreductase)
- ZBTB16 (zinc finger and BTB domain containing 16)
- ZC3HC1 (zinc finger C3HC-type containing 1)
- ZFP42 (ZFP42 zinc finger protein)

Set: testicular atrophy
Wasting (atrophy) of the testicle (the male gonad) manifested by a decrease in size and potentially by a loss of fertility. (Human Phenotype Ontology, HP_0000029)
Link: http://www.informatics.jax.org/searches/Phat.cgi?id=MP:0003205
